Gene set: PC(20:1(11Z)/16:1(9Z))
Species: Homo sapiens
Database: Harmonizome dataset HMDB Metabolites of Enzymes
Link: http://www.hmdb.ca/metabolites/HMDB08299
Set type: metabolite
Association: protein-metabolite associations by manual literature curation
Measurement: association by literature curation

Genes (77):
ABCB4 APOA5 ARFGAP1 ATP10A ATP10B ATP10D ATP11A ATP11B ATP11C ATP8A1 ATP8A2 ATP8B1 ATP8B2 ATP8B3 ATP8B4 ATP9A BDH1 CEPT1 CHKA CHPT1 CLC LCAT LPCAT1 LPCAT2 LPCAT3
LRAT LYPLA1 LYPLA2 MOGAT2 PCTP PCYT1A PCYT1B PEBP1 PEBP4 PEMT PITPNA PITPNB PITPNM1 PITPNM2 PITPNM3 PLA2G10 PLA2G12A PLA2G12B PLA2G15 PLA2G1B PLA2G2A PLA2G2C PLA2G2D PLA2G2E PLA2G2F
PLA2G3 PLA2G4A PLA2G4B PLA2G4C PLA2G4D PLA2G4E PLA2G4F PLA2G5 PLA2G6 PLB1 PLCD3 PLD1 PLD2 PLD3 PLD4 PLD6 PLSCR1 PLSCR2 PLSCR3 PLSCR4 PLSCR5 PLTP PNPLA6 PTDSS1 SCGB1A1
SGMS1 SGMS2
